Organism: Homo sapiens
Source: ChEA3 tissue library, hematopoietic
Content: genes co-expressed with the factor in samples of this tissue

Co-expressed genes (300):
ZNF768, AKT1, RALY, MAZ, MTA1, CHPF2, ZNF598, ERF, TNRC18, SF3A2, FBXL19, ANAPC2, ATXN2L, HNRNPL, GNA15, DCAF15, SENP3, ARHGDIA, CSNK1G2, MGAT4B, ZBTB12, TRAF7, PPP6R1, U2AF2, ARHGEF2,
UBALD1, KDM5C, HNRNPUL1, PRR12, GANAB, KLF16, FBRS, PNPLA2, CIC, PKN1, TBC1D9B, NELFB, EEF2, TMEM259, PIEZO1, MBOAT7, RP11-958N24.1, INPPL1, PTBP1, ATXN7L3, RP11-1212A22.1, SNRNP70, PRRC2A, NOP53, PKD1P1,
TLE5, H1-10, SCAF1, APH1A, NEURL4, TELO2, ZNF777, HNRNPUL2-BSCL2, CPXM1, SF1, BTBD2, LRFN4, TMEM102, SDF4, CAPN1, PPAN-P2RY11, TRIM28, NOP9, ATN1, ZDHHC8, RPS2P5, EIF4H, RAB40C, FURIN, WDTC1,
REXO1, MAP7D1, RAB35, SART1, TSC22D4, KHSRP, USP19, CICP14, PLEKHM2, DGKZ, SUN2, RPL26, ILF3, PBX2, GRIK5, EVA1B, ZNF316, RPS24, PLXND1, CAPN15, ZNF865, CLCN7, GRK2, CEP131, DAZAP1,
HDAC10, VAT1, MTA2, KCNAB2, SPN, DYNLL2, SLC38A10, LMF2, PCSK4, LAMP1, USP20, PRSS57, CTC-281F24.5, FZR1, SEC61A1, RAB5C, YKT6, SBF1, NCOR2, NRROS, NUMA1, SLC75A1, SRRM2, SLC2A4RG, PRPF19,
UBTF, BAG6, GNB1, LRCH4, MAPK8IP3, ACIN1, SPNS2, ARHGAP4, LZTS2, LENG8, ZNF628, RPL23AP42, CCDC188, ACTN4, TMEM164, PHRF1, HNRNPA0, INTS1, OSBPL5, NACC1, POLR2A, DPP7, ABHD16B, DDX54, USF2,
CNOT3, RPL11, SCYL1, RAI1, CLASRP, FGFRL1, ZNF512B, STMN3, INO80E, CCDC106, RIN3, VIM, ABHD17A, PTPN23, CORO1B, ELK1, HDGF, SSBP4, RAVER1, TPT1, NDOR1, EIF5A, DLG4, SMARCD1, FLNA,
RPS2, FBRSL1, ACTR1B, PER1, RPL10A, HMG20B, MAF1, CFD, PSMD3, PCNX3, LIMD2, ELF4, SREBF2, MYO15B, SCRIB, ACADVL, GTPBP6, DLST, HOMER3, RHPN1, CENPB, SF3A1, ARFGAP1, VPS51, OS9,
BLTP2, PPP1R9B, ZNF787, SYNGAP1, UNC13D, RPL28, AC005943.2, CHD3, PPDPF, RASAL3, LSM14B, PCBP1, RBM15B, FLII, SPATA2L, GNB2, HSF1, MXD4, MIB2, PLXNB1, GSK3A, THRA, RP3-431A14.4, HNRNPK, EIF4A1,
SH3BP5L, JUND, SSH3, USP5, LDB1, RPL22, SPINDOC, SRRT, RBM42, SURF4, PPP1R12C, PFKL, PBXIP1, ARL8A, IDH2, HNRNPUL2, KLF13, RPS4X, MTSS2, MOGS, ACAP3, CCAR2, SMG5, RPS8, MLC1,
MARK2, RPL6, ARHGAP33, MAFK, PTTG1IP, DNM2, MEGF6, RP11-343C2.11, CLPTM1, ZC3H3, MLLT6, BRD2, PARP10, YBX1, GNAI2, PCYT2, CALR, ATP2A2, FSCN1, WASH5P, ISY1-RAB43, PWWP2B, CPSF1, KMT2D, ZNF428,
PPP3R1, EIF4G1, DGCR2, POM121, ESYT1, EMD, SRCAP, RALGDS, SZRD1, RPS6KA4, GRK6, RPL37, SBNO2, FIGNL2, FKBP8, RELA, JUN, RASGRP2, SLC25A29, RPL13, LEMD2, SCAP, NCLN, UBE2M, ZC3H7B

Transcription factor: ZNF219 (zinc finger protein 219)
